Organism: Homo sapiens
Source: MSigDB 2026.2.Hs, GO biological process

Members (10):
- COX7A1 (cytochrome c oxidase subunit 7A1)
- COX7A2L (cytochrome c oxidase subunit 7A2 like)
- HIGD1A (HIG1 hypoxia inducible domain family member 1A)
- HIGD1B (HIG1 hypoxia inducible domain family member 1B)
- HIGD1C (HIG1 hypoxia inducible domain family member 1C)
- HIGD2A (HIG1 hypoxia inducible domain family member 2A)
- HIGD2B (HIG1 hypoxia inducible domain family member 2B)
- MTLN (mitoregulin)
- RAB5IF (RAB5 interacting factor)
- STMP1 (short transmembrane mitochondrial protein 1)

Set: GOBP_MITOCHONDRIAL_RESPIRASOME_ASSEMBLY
mitochondrial respirasome assembly
Exact source: GO:0097250
